# PBX4 (PBX homeobox 4)

Organism: Homo sapiens
Source: ChEA3 tissue library, innate immunity
Content: genes co-expressed with the factor in samples of this tissue

Co-expressed genes (300):
TNIP2, MSANTD3, DVL1, ADORA2A, SLCO4A1, RRP1, RP11-465B22.3, NFKBIB, MOB2, SPHK1, RIOX1, NCS1, MAP2K3, MMP19, CEBPB, MAFK, TPRA1, EMD, CHMP4B, EIF1B, EPOP, SMS, OSGIN1, TNFRSF1B, IER3,
AC010980.2, PRKAG2, MRGBP, EHD1, SLC25A33, TTC4, GPAT4, AMPD3, RABGEF1, METTL1, WTAP, CHST7, MNMIP1, STX4, COXFA4L3, MCRIP2, EIF1, CCL3, AIFM2, N4BP3, MICALL1, RHEB, GCKR, YRDC, WI2-1896O14.1,
CEP170B, ATAD3B, METRNL, ANKLE2, PIM1, TNFRSF4, KCNN4, TLNRD1, MSC, ARL8B, PTGR1, ZNF598, HLX, SMOX, UPP1, CILP2, SAP30BP, ICAM1, INSIG1, NINJ1, GMEB2, NFKB2, SRC, SMTN, ZNF579,
PIM3, DOHH, IL36G, DUSP21, SMIM3, PPP3CC, UBE2J2, USP12, RBM17, PPIF, TRIP10, ETS2, AP5Z1, PPP2R2D, ZSCAN5DP, ARL8A, TICAM1, DNTTIP2, RELB, ADRM1, GPATCH3, MAFG, CXCL2, PLAUR, SCNN1D,
BATF, ZGPAT, IRAK2, FOSL1, B3GALT6, KMO, CTU1, BANP, DNAJC25, PHLDA2, TRMT5, SERTAD1, RP11-456P18.2, C2orf76, SLC2A6, TNFRSF18, E2F6, SLC25A34, SMARCE1P6, PBDC1, HGS, ZSCAN5A, RYBP, MB21D2, ZBTB17,
LY6K, ZFYVE28, ACSL5, KEAP1, COPRS, RALA, EMP3, GATA5, C8orf76, FAM107B, CRLF1, SERPINB2, GPR3, MED10, SCX, GLA, PTCHD3P1, NANS, JMJD6, RHOC, DYRK3, PTRH2, BTG3, RP11-626A5.2, ZFAND2A,
SGPP2, GGN, PDGFB, ELMO3, GADD45G, DTX2, LITAF, ILKAP, E4F1, MAD2L1BP, ELOC, TMEM217, TJP2, SDF4, RHBDD3, ALYREF, FNIP2, SLC43A3, FAM50A, SAV1, SNX9, AMMECR1L, PLK3, DNASE1L2, SCN1B,
SPATA2L, PSMC1, DCAF4, PDRG1, LIN37, ATF3, GSDME, TRMT10C, POMZP3, SBNO2, KCMF1, TRMT61A, PINX1, OGFR, RP1-228P16.1, AC110615.1, TNIP1, PITPNB, MMP24OS, UBTD2, MPDU1, COQ10B, RILPL2, SNN, CCL4,
MAMLD1, RP4-583P15.15, VAV1, TEX10, MPZL1, TMEM115, AEN, ICAM4, GCLM, ARFGAP3, TNFAIP8, PNMA6A, FLVCR2, PUS1, FLCN, PDSS1, ARMC5, TAF13, TEN1-CDK3, FKRP, CSF2, TSSC4, RASL11A, CHRNA10, ELL,
LENG1, RILP, SOD2, DAPK3, ADA, SBK3, GTF2IRD1P1, GADD45B, PES1, MECP2, MED15, NAA50, UQCC4, KRT8P31, TOM1, PLEKHM2, SDC4, INPP1, ELL2, PDCD5, RP11-443P15.2, BCAR3, LRRFIP2, PLEKHO1, MANBAL,
DTX1, FPGS, RP4-756H11.5, ABCF1, SQOR, PRR5, ABC13-47656900H15.1, SACK1G, FAM186B, TNFRSF6B, URGCP, SCML1, TIMM9, BYSL, UXS1, ZNF202, BCL3, CCDC9, NPIPB15, STARD10, PPAN, RGCC, NRIP3, BAG3, ST3GAL4,
RUSC2, MRPS2, ELOVL7, MOB3C, CANT1, AK6, ATG4D, RAB35, ZC3HC1, UBE2D1, ZNRF1, HSD17B14, ETV3L, PNP, BAG1, NFKBIA, ADM, IL36RN, RPSAP50, RP4-635A23.4, CHMP1A, EREG, NENF, AKR1C1, TNF
